Organism: Homo sapiens
Source: Enrichr library PhenGenI Association 2021
Set type: genes mapped to variants associated with a trait
Resource: https://www.ncbi.nlm.nih.gov/gap/phegeni

Genes (74):
RPL36AP40, SCN1A, RNA5SP82, CYYR1-AS1, RETREG1, TGFA-IT1, SRP14-DT, SST, RNA5SP266, NSUN2, ARHGEF10, JKAMPP1, MYOF, CDH13, RPL7AP4, ABHD17C, NACAP6, GCC1, MIR4689, MCC, ADGRB3, EPHB3, RASGRF2, TBPL2, RD3,
KRT18P8, VN1R17P, CLEC3A, NELL1, RPL7P13, MIR4417, CDC42BPA, BRD2, CDH23, SORCS1, RTP4, SLC30A1, AKAP8P1, ZNF800, ANO3, BPNT2, PAX7, MIR548BA, DAOA-AS1, EPHB1, ACAP2, TAS1R2, MRPS18CP6, VAT1L, NREP,
CHRD, ZNF622, HOMER1, LOC102724058, MIR4268, VSNL1, RAB31, RNA5SP208, LINC00907, COL6A4P2, HLA-DOA, EPHA4, SRD5A1, NDNF, CEP55, RPL7P45, RNF7, SHISAL1, GEN1, NUFIP1P1, LOC101929505, ADD2, VSIR, USP48

Gene set: Dextroamphetamine
